H3K27ac brain mm9
Mus musculus, Enrichr library ENCODE Histone Modifications 2015

Set type: genes marked by a histone modification in a cell type, from ChIP-seq
Resource: http://genome.ucsc.edu/ENCODE/downloads.html

Genes (1998):
0610039K10Rik, 0610040B10Rik, 1110004F10Rik, 1110019D14Rik, 1110038F14Rik, 1110059E24Rik, 1110059G10Rik, 1700018L02Rik, 1700042O10Rik, 1700056E22Rik, 1700065D16Rik, 1700066M21Rik, 1700101I11Rik, 1700120C14Rik, 1810009A15Rik, 1810010H24Rik, 1810014B01Rik, 1810021B22Rik, 1810044D09Rik, 2010109A12Rik, 2210016L21Rik, 2310009B15Rik, 2310061I04Rik, 2410006H16Rik, 2610008E11Rik,
2610035D17Rik, 2610306M01Rik, 2610318N02Rik, 2810001G20Rik, 2810021J22Rik, 2900060B14Rik, 2900097C17RIK, 3830408C21Rik, 4632415L05Rik, 4732416N19Rik, 4833418N02Rik, 4921536K21Rik, 4930404I05Rik, 4930429B21Rik, 4930429F24Rik, 4930447N08Rik, 4930455D15Rik, 4930465K10Rik, 4930509E16Rik, 4930555B11Rik, 4930579K19Rik, 4931440J10Rik, 4933408J17Rik, 5430403N17Rik, 5730405O15Rik,
5730455P16Rik, 5730522E02Rik, 6430548M08Rik, 9230116N13Rik, 9330175M20Rik, 9430038I01Rik, 9530036O11Rik, A230056P14Rik, A2m, A330023F24Rik, A330040F15Rik, A330076H08Rik, A630066F11Rik, A930007I19Rik, A930011G23Rik, A930015D03Rik, AA388235, Aars1, Aars2, Abca2, Abca7, Abcb6, Abcd3, Abcg4, Abhd16a,
Abhd17c, Abhd5, Acad12, Acadm, Acbd6, Accs, Aco1, Acot2, Acox1, Actr1b, Actr5, Acvr1, Acyp2, Adam22, Adam23, Adamts10, Adamts5, Adat2, Adat3, Adck1, Adh5, Afg1l, Afg3l2, Agbl3, Agl,
Agpat5, Ahcyl1, Ahdc1, AI317395, AI504432, Aimp1, Ajuba, Ak1, Akap6, Akap8, Akap8l, Akirin2, Aldh16a1, Aldh3a2, Aldh3b1, Aldh4a1, Aldh6a1, Aldh9a1, Alg14, Alg9, Alkbh5, Amer1, Ammecr1, Ammecr1l, Amz1,
Anapc10, Anapc15, Anapc4, Angel1, Angptl1, Ankfy1, Ankrd39, Ankrd9, Ankzf1, Antkmt, Antxr1, Antxr2, Ap1g1, Ap1m1, Ap3m1, Ap4e1, Apbb3, Apc, Hap1, Apip, Aqp6, Arcn1, Arf2, Arf3, Arfip1,
Arhgap23, Arhgap24, Arhgap35, Arhgdib, Arhgef17, Arid3a, Arid4b, Arih1, Arl6, Arl6ip4, Armc3, Armc6, Armc8, Armh3, Arx, Ascc1, Aste1, Atcay, Atf6, Atf7, Atf7ip, Atg10, Atg12, Atg2b, Atg4b,
Atg4c, Atg7, Atosa, Atp13a1, Atp1b1, Atp5mc2, Atp5mk, Atp5pf, Atp6v1e2, Atp6v1h, Atp8b5, Atp9b, Atxn10, AU019823, AU040320, Aven, B020018J22Rik, B230208H11Rik, B3galt5, B4galt1, B4galt4, B930059L03Rik, B930092H01Rik, Babam2, Bak1,
Banf1, Baz2b, BB031773, Bbof1, Bbs2, Bbx, BC003331, BC005561, BC017158, BC023829, BC026590, BC029722, BC030307, BC037704, BC051226, BC051628, BC053749, BC056474, BC068157, BC090627, BC100451, Bcat2, Bccip, Bckdha, Bcl10,
Bcl9, Bco2, Bdp1, Bfar, Bfsp1, Bicdl1, Bkgd, Bltp3a, Blzf1, Bmper, Bmyc, Bnip3l, Borcs7, Bpgm, Brd7, Brd9, Brf1, Brinp2, Brk1, Brpf1, Bscl2, Btbd17, Btbd2, Btbd3, Btbd8,
Btbd9, Btd, Bub3, Bysl, C030034L19Rik, C030037D09Rik, C2cd5, C330018D20Rik, C87436, C920006O11Rik, Ca11, Caap1, Cacnb2, Cactin, Cage1, Calcrl, Cald1, Camta2, Capn10, Capn7, Carf, Caskin2, Casp3, Castor2, Cbr4,
Cbx5, Cbx8, Ccdc117, Ccdc126, Ccdc138, Ccdc51, Ccdc71, Ccdc88a, Ccdc90b, Ccdc92, Ccdc97, Ccl25, Ccnc, Ccnh, Ccnj, Ccnt1, Ccp110, Cct4, Cct8, Ccz1, Cd320, Cd59a, Cdc25a, Cdc37, Cdc45,
Cdca4, Cdcp2, Cdh2, Cdh22, Cdk20, Cdk5rap1, Cdk6, Cdkal1, Cdkn1b, Cdnf, Cdr2l, Cdyl2, Cebpg, Cend1, Cenpk, Cenpm, Cenpt, Cep120, Cep15, Cep162, Cep20, Cep41, Cep70, Cep72, Cep85l,
Cep97, Cerk, Cers6, Cetn3, Cfap119, Cfap300, Cfap36, Cfap96, Cggbp1, Chaserr, Chd1, Chd1l, Chd6, Chga, Chkb, Chrac1, Chst12, Chsy1, Churc1, Cimip6, Cipc, Cisd1, Cisd2, Cited1, Cklf,
Clasp1, Clec2d, Clhc1, Clip3, Clk4, Cln6, Clstn2, Cmc2, Cmtm6, Cmtr2, Cnbd2, Cnnm2, Cnot9, Cnpy2, Cnst, Cntn6, Coasy, Cog3, Coil, Commd1, Commd10, Commd2, Commd3, Commd5, Commd6,
Commd7, Copa, Copg2, Coprs, Coq7, Coq9, Cox16, Cox19, Cox5a, Cpa5, Cpped1, Cpsf2, Crabp2, Crb1, Crcp, Creb5, Crebl2, Creld1, Crim1, Crip2, Crk, Crnde, Crtc3, Cs, Cse1l,
Csgalnact2, Csnk1g1, Csrnp2, Cstb, Cstf2, Cstpp1, Ctbs, Ctdsp2, Ctr9, Cttn, Cttnbp2, Ctu1, Cul2, Cul3, Cwc22, Cwc27, Cwf19l1, Cwf19l2, Cxxc5, Cyb561d1, Cyb5a, Cyb5d2, Cyp20a1, Cyp4x1, Cyp51,
Cyrib, D330023K18Rik, D430041D05Rik, Dag1, Dcaf1, Dcakd, Dchs1, Dclk2, Dcn, Dcps, Dctn1, Dctn4, Dcun1d2, Ddhd2, Ddx1, Ddx19a, Ddx23, Ddx28, Ddx31, Ddx55, Dedd, Def8, Degs1, Dennd4a, Dennd4c,
Denr, Derl1, Dffb, Dgcr8, Dgkb, Dgkd, Dglucy, Dhcr7, Dhdh, Dhfr, Dhodh, Dhrs13, Dhx30, Dhx38, Dhx57, Dhx9, Dip2a, Dlat, Dlc1, Dlg1, Dmac2l, Dnaaf10, Dnaja2, Dnaja3, Dnajb14,
Dnajb4, Dnajb6, Dnajc10, Dnajc17, Dnajc18, Dnajc2, Dolpp1, Dph6, Dpm1, Dpp8, Dpy19l3, Dtx2, Dtx4, Dusp4, Dvl2, Dync1li1, Dync1li2, Dync2li1, Dzip1l, E130006D01Rik, E2f2, E2f5, E2f7, Eaf2, Echdc1,
Edc3, Edc4, Edem3, Eed, Eef1a2, Eef1akmt2, Eef1b2, Eef1d, Eeig1, Eepd1, Efcab12, Eftud2, Ehmt1, Eid2, Eif2ak3, Eif2b1, Eif3h, Eif3i, Eif4e3, Eif4enif1, Eif5a, Eif5b, Eif6, Elapor2, Elavl2,
Elf1, Elp1, Elp6, Emc1, Emd, Endod1, Enox2, Enpp3, Entrep3, Eny2, Epb41l4a, Epm2a, Erap1, Ercc1, Ercc6, Ergic2, Errfi1, Esrra, Ess2, Exo1, Exoc1, Exoc2, Exoc3l, Exoc6b, Exosc6,
Exosc8, Extl3, Eya3, F2r, F2rl2, F8a, Fads2, Fahd1, Fam133b, Fam13a, Fam161b, Fam168a, Fam171b, Fam174c, Fam227a, Fam228b, Fam3a, Fam3c, Fam53b, Fam89b, Fam98b, Fancf, Fancm, Far1, Fastkd3,
Fbn2, Fbxl12os, Fbxl15, Fbxl3, Fbxl7, Fbxo16, Fbxo4, Fbxo7, Fbxw11, Fbxw4, Fen1, Ferry3, Fez2, Fggy, Fhl4, Fhod3, Fkbp2, Fkbp3, Fkbpl, Fktn, Flad1, Flcn, Fnbp1l, Fnta, Fntb,
Foxred1, Foxred2, Fras1, Frmd3, Frmd5, Frs2, Ftx, Fut9, G6pdx, Gabarap, Gabarapl1, Gabbr2, Gabpb1, Gabpb2, Galc, Galk2, Galnt1, Galnt14, Gar1, Garnl3, Gatb, Gba1, Gcfc2, Gdap2, Gdi1,
Gemin8, Get1, Gga2, Gga3, Ggnbp2, Ggps1, Gins1, Gjd2, Gjd2os, Glb1, Glcci1, Gldc, Glg1, Glod4, Glrx5, Glt8d1, Glud1, Gm10190, Gm10549, Gm10637, Gm10778, Gm10791, Gm11346, Gm12359, Gm13889,
Gm14379, Gm15772, Gm15941, Gm15997, Gm16386, Gm17455, Gm19710, Gm19782, Gm20740, Gm3230, Gm4285, Gm4814, Gm5095, Gm5148, Gm5464, Gm6787, Gm6936, Gm833, Gm973, Gmds, Gmeb2, Gnaz, Gng11, Gng2, Gnl3,
Golga1, Golim4, Golph3, Gosr1, Gosr2, Got2, Gpatch2, Gpc2, Gpc6, Gpr107, Gpr108, Gpr158, Gpr27, Gpr37, Gprasp3, Gps2, Gpx1, Gstcd, Gsto2, Gstp1, Gtf2a1, Gtf2b, Gtf2f2, Gtpbp10, Gtpbp3,
Gucy1a2, Gusb, Gsr, H2ac15, H2ac25, H2ax, H2az2, H2bc22, H2bc8, H2bc9, H3c4, H3c7, H4c14, Hacd2, Haghl, Hapstr2, Harbi1, Haus2, Hcfc1r1, Hdac8, Hdgf, Hdhd2, Hdhd3, Hectd1, Hectd3,
Helz, Hemk1, Hibch, Hif1an, Higd1a, Hilpda, Hint1, Hint3, Hivep3, Hk1os, Hmces, Hmg20a, Hmga2, Hmgb1, Hnrnpd, Hnrnph2, Hook1, Hps3, Hps5, Hscb, Hsd17b10, Hspa13, Hspa4l, Hus1, Hvcn1,
Hyi, Iba57, Ice2, Idh3g, Idi1, Idua, Ifi44l, Ifitm7, Ift25, Ift57, Ift70a1, Ift70b, Ift81, Ift88, Imp3, Igfbp3, Igsf10, Il4i1b, Ilf2, Inava, Ing3, Ing4, Ino80c, Ino80dos, Insyn1,
Insyn2b, Ints9, Invs, Ipo11, Ipo5, Ipo7, Iqcj, Iqschfp, Iqsec1, Irak1bp1, Irf2bp1, Isyna1, Itfg1, Itfg2, Itga6, Itm2b, Jam2, Jmjd1c, Jmjd4, Jph4, Jpt2, Kalrn, Kansl2, Kantr, Kash5,
Kat2b, Kat5, Katnal2, Katnbl1, Kbtbd12, Kbtbd7, Kctd16, Kdm4a, Kdm5c, Khdrbs2, Mpp1, Kif24, Kif3a, Kif5c, Kiss1r, Klf8, Klhdc7a, Klhdc8a, Klhl13, Klhl20, Klhl21, Klhl29, Klhl4, Knl1, Knop1,
Kpna3, Kpna4, Kpnb1, Kptn, Krcc1, Ksr1, Ksr2, Kyat1, Laptm4b, Lca5, Lemd2, Lemd3, Leng8, Letm1, Lgalsl, Lhfpl4, Lman1, Lman2, Lman2l, Lmnb1, Lmo1, Lmo3, Lmtk2, Lpar1, Lpcat1,
Lpin1, Lppos, Lratd1, Lrfn4, Lrif1, Lrig1, Lrig2, Lrig3, Lrpap1, Lrpprc, Lrrc20, Lrrc27, Lrrc41, Lrrc49, Lrrc57, Lrrc63, Lrrc8c, Lrrfip1, Lrrk2, Lrrtm2, Lsamp, Lsm12, LTO1, Ly6h, Ly96,
Lyrm2, Lyst, Lztfl1, Mad2l2, Madd, Maff, Magee2, Magoh, Maip1, Man2c1, Manbal, Manea, Map1s, Map3k2, Map3k4, Map3k7, Map7d2, Mapk1, Mapk1ip1, Mapk1ip1l, Mapk6, Mapk7, Mapk8, Marchf10, Marchf11,
Marchf7, Mark3, Masp1, Mast1, Matcap2, Mbip, Mblac1, Mbtps1, Mcf2, Mcm3ap, Mcm6, Mcm8, Mcmbp, Mdh2, Mdm4, Meak7, Med1, Med11, Med16, Med17, Med21, Med24, Med27, Med9os, Mef2d,
Megf8, Mesd, Metap1, Mettl14, Mettl26, Mettl4, Mfn2, Mgat5, Mgat5b, Mgst1, Mib1, Micu1, Mien1, Mier1, Minar2, Mindy1, Mir100hg, Mir125b-2, Mir128-2, Mir181b-1, Mir1893, Mir1897, Mir1953, Mir199a-1, Mir199a-2,
Mir199b, Mir3074-2, Mir3108, Mir344g, Mir5100, Mir5103, Mir5132, Mir5133, Mir707, Mir762, Mir802, Mir99ahg, Mirlet7i, Mis12, Miso1, Mitd1, Mkks, Mlh3, Mlst8, Mmadhc, Mmgt1, Mmp16, Mob2, Mob3a, Mgat1,
Mon1b, Morc2a, Mospd1, Mospd2, Mospd3, Mpped2, Mpzl3, Mre11a, Mrfap1, Mri1, Mrpl24, Mrpl27, Mrpl32, Mrpl42, Mrpl48, Mrpl54, Mrpl57, Mrpl58, Mrpl9, Mrps17, Mrps35, Mrps5, Mrps7, Mrrf, Mrtfb,
Msh2, Msl2, Msmo1, Msra, Mtbp, Mtcl1, Mtcp1, Mtif3, Mtln, Mtmr7, Mtmr9, Mto1, Mtr, Mtrf1, Mturn, Mx2, Myadml2, Mycbp2, Myh9, Myl12a, Myl6, Myo1e, Nmi, Myo5a, Myrip, Naa16,
Naaa, Naca, Nae1, Nans, Nap1l3, Napa, Napb, Napg, Nars2, Nbas, Nbea, Nbn, Ncapg, Ncbp1, Nckap1, Nckap5, Ndc1, Ndfip1, Drg1, Ndst2, Ndufa10, Ndufa2, Ndufaf3, Ndufb10, Ndufb2,
Ndufb3, Ndufb7, Ndufs8, Nek7, Nek9, Nelfa, Nemf, Neurog1, Nfkbiz, Nhej1, Nhlrc3, Nin, Nipal2, Nipbl, Nipsnap3b, Nit1, Nkapl, Nkiras2, Nmd3, Nme6, Nmnat1, Nmnat2, Nmt1, Nmt2, Nnt,
Nol7, Nop10, Nop58, Npas4, Npat, Nphp4, Nr1h2, Nr2f1os, Nrde2, Nrg2, Nrip2, Nrxn1, Nsg2, Nsmaf, Nsmf, Nsun2, Nt5c3b, Nt5m, Ntaq1, Ntmt2, Nubp1, Nubpl, Nudcd1, Nudcd3, Nudt8,
Nufip1, Numa1, Nup205, Nup210, Nup50, Nup58, Nup62, Nup85, Nxph1, Nyap2, Oacyl, Oas1c, Obi1, Ociad2, Odad4, Odf2l, Oga, Ogfod3, Opn3, Optc, Orai1, Orc5, Orc6, Osbpl3, Osbpl7,
Oser1, Osgep, Ostc, Ostm1, Otub1, Otud5, Otud7b, Otx2os1, P2rx4, P3h2, P4htm, Pacc1, Paf1, Pafah1b3, Pagr1a, Paics, Pak1ip1, Pak2, Pak3, Pakap, Pals1, Pank4, Papola, Paqr4, Pard6b,
Parg, Parp1, Parp11, Parp2, Patj, Pax3, Pbk, Pbld2, Pbrm1, Pbx4, Pccb, Pcdha11, Pcdhga10, Pcdhga3, Pcdhga7, Pcgf1, Pcid2, Pcmt1, Pcmtd2, Pcnx3, Pcolce2, Pcsk7, Pcyox1l, Pcyt1b, Pdcd10,
Pde12, Pde1b, Pde4dip, Pdha1, Pdp2, Pdss1, Pdxk-ps, Pdzrn3, Peg13, Pes1, Pex11g, Pex26, Pex7, Pfas, Pfdn1, Pfdn2, Pfdn5, Pgap3, Pggt1b, Phactr4, Phc3, Phf21a, Phf7, Phka2, Phlpp1,
Phlpp2, Phospho2, Phpt1, Phtf1, Pi4kb, Pick1, Pigo, Pih1d1, Pih1d2, Pim3, Pip4k2a, Pisd-ps2, Pitpnc1, Pkia, Pkig, Plaa, Plcl1, Plekha1, Plekhm1, Plk2, Plpbp, Plpp7, Plscr3, Pnma1, Pnma8a,
Pnpo, Pnpt1, Pnrc2, Poc1a, Pofut2, Pola1, Pold1, Pole4, Polh, Polr1h, Polr2d, Polr2i, Polr3b, Polr3f, Polr3gl, Pomt2, Pon2, Pop5, Pop7, Pou4f3, Ppat, Ppcs, Ppdpf, Ppfia2, Ppil1,
Ppme1, Ppp1r12a, Ppp1r15a, Ppp1r37, Ppp2r1a, Ppp2r2a, Ppp2r3c, Ppp4r3a, Ppp6c, Pptc7, Ppwd1, Pqbp1, Praf2, Pramel12, Prcc, Prdm11, Prdx1, Prdx2, Prim1, Prkci, Prkcsh, Prkn, Prkra, Prox1, Prpf18,
Prpf38b, Prpf40b, Prr11, Prr14, Prr14l, Prtg, Prxl2b, Psmb1, Psmb7, Psmc5, Psmd1, Psmd12, Psmd6, Psmg2, Psmg3, Psmg4, Pstk, Ptar1, Ptges3l, Ptgfrn, Ptpn3, Ptpra, Lars1, Ptrh2, Ptrhd1,
Pttg1ip, Purg, Pvr, Pwp1, Pygb, Pyroxd1, Pyroxd2, Qrich1, R3hcc1, R3hdm4, RAB1, Rab10os, Rab11a, Rab11fip2, Rab11fip3, Rab18, Rab1b, Rab23, Rab26os, Rab27b, Rab2a, Rab33b, Rab39b, Rab3gap2, Rab3ip,
Rab8b, Rab9b, Rabep2, Rabepk, Rabggta, Rabif, Rabl2, Rabl3, Rad23a, Rad9b, Rai2, Ralgapa1, Ralgapb, Ralgps1, Raly, Ramacl, Rasa2, Rasal2, Raver1, Rbak, Rbck1, Rbm11, Rbm12b1, Rbm22, Rbm27,
Rbm3os, Rbm4, Rbm48, Rbsn, Rcan2, Rcbtb1, Rcc2, Rccd1, Rce1, Rchy1, Rdh13, Reps1, Rer1, Retsat, Rev3l, Rexo1, Rexo4, Rexo5, Rfc3, Rfwd3, Rgs13, Rgs7bp, Rhot1, Rhot2, Rhov,
Rictor, Rimkla, Rims1, Ring1, Rint1, Riok1, Rlig1, Rlim, Rmi1, Rnaseh2b, Rnf103, Rnf111, Rnf112, Rnf113a1, Rnf138, Rnf141, Rnf166, Rnf182, Rnf216, Rnf227, Rnf34, Rnf6, Rnft2, Rnh1, Rnls,
Robo1, Robo4, Rora, Rorb, Rpain, Rpe, Rpl11, Rpl14, Rpl32, Rpl34, Rpl35a, Rpl6, Rpl7a, Rpn2, Rpp14, Rpp21, Rpp25l, Rps10, Rps14, Rps17, Rps20, Rps23, Rps27, Rps27a, Rps27rt,
Rps6ka5, Rps9, Rreb1, Rrp1b, Rsad1, Rsbn1, Rsrp1, Rtcb, Rtel1, Rttn, Ruvbl2, Rwdd2b, Rxrb, Rxylt1, S100a10, Saal1, Sae1, Sall3, Samd10, Sbds, Sbno1, Sbno2, Scaf8, Scai, Scamp1,
Scamp4, Scarb2, Scd2, Scg2, Scg5, Sclt1, Scml2, Scn2b, Scn3a, Scn9a, Scpep1, Scrn2, Scyl2, Sdc2, Sdf2, Sdha, Sdhaf1, Sdhaf4, Sec13, Sec24c, Sec61g, Selenop, Selenow, Senp1, Senp3,
Senp8, Sephs2, Septin6, Serbp1, Serinc4, Setd4, Setmar, Aig1, Wbp4, Sf3b6, Sfpq, Sfr1, Sfxn4, Sfxn5, Sgcd, Sgip1, Sh3bp5, Sh3gl2, Sh3pxd2a, Sh3tc1, Shc4, Shh, Shroom4, Siah2, Sigmar1,
Sike1, Sipa1l1, Sipa1l3, Sirpa, Ska2, Slc16a13, Slc16a14, Slc17a5, Dda1, Slc25a12, Slc25a14, Slc25a17, Slc25a27, Slc25a3, Slc25a38, Slc25a4, Slc25a46, Slc25a53, Slc29a3, Slc2a12, Slc30a5, Slc33a2, Slc35a4, Slc35g2, Slc39a10,
Slc39a6, Slc41a1, Slc41a2, Slc4a1ap, Slc50a1, Slc52a2, Slc6a8, Slc8a2, Slc9d1, Slfn9, Slitrk3, Slitrk6, Slx4ip, Smap2, Smarcad1, Smarcd1, Smc3, Smcr8, Smdt1, Smg6, Smg8, Smim18, Smim7, Smurf2, Snap47,
Snap91, Snapc2, Snapc5, Snhg17, Snord104, Snord49b, Snord55, Snrnp200, Snrnp35, Snrnp48, Snrnp70, Snrpd1, Snrpe, Sntb2, Snu13, Snw1, Snx15, Snx16, Snx17, Snx24, Snx3, Snx4, Acat2, Socs4, Sorbs1,
Sox13, Sox2ot, Sparc, Spart, Spata13, Spata17, Spata2, Spata6l, Spata7, Spcs2, Specc1, Spns1, Sppl2a, Spr, Sprn, Sprtn, Spry4, Sptssa, Sqle, Srebf2, Srgap3, Srrm2, Srxn1, Ss18, Ssh1,
Ssh2, Sspn, Ssr1, Ssr3, Sst, St3gal6, St6gal2, St6galnac3, St7, Stamos, Stard6, Stat2, Steep1, Stk35os1, Stmn4, Stox2, Stpg2, Strn, Stub1, Stx5a, STXBP3A, Stxbp5, Suclg1, Suds3, Sugp1,
Sugp2, Sumo3, Supt20, Supt7l, Surf1, Surf2, Suz12, Sv2a, Swsap1, Syf2, Syn1, Syne1, Syngr3, Synj1, Synj2bp, Sypl1, Sys1, Syt13, Syt14, Tab1, Tab3, Tacc3, Taf15, Taf5, Taf5l,
Taf9, Taok1, Taok2, Tapt1, Tarbp1, Tbc1d13, Tbc1d25, Tbca, Tbcb, Tbce, Tbl1x, Tbl3, Tcaim, Tceal5, Tceanc2, Tcf25, Tcim, Tcp1, Tcp11l1, Tdg, Tdg-ps2, Tdrkh, Tek, Tektl1, Telo2,
Tenm4, Polk, Tent4b, Terf1, Tert, Tex10, Tex22, Tex30, Tfb1m, Tfe3, Tfpt, Tgfbr1, Tgfbr3, Tgfbrap1, Tgoln1, Thap3, Thap6, Thap7, Them6, Thoc2, Thoc6, Thtpa, Tial1, Timm29, Tirap,
Tjap1, Tjp1, Tk1, Tln1, Tlr3, Tlr4, Tm9sf4, Tmc7, Tmed7, Tmed8, Tmem116, Tmem121b, Tmem127, Tmem132a, Tmem14a, Tmem168, Tmem18, Tmem185b, Tmem216, Tmem231, Tmem237, Tmem255a, Tmem260, Tmem50a, Tmem63c,
Tmem64, Tmem70, Tmod3, Tmub2, Tmx2, Tnfrsf21, Tnk2, Tnpo2, Tnrc6a, Tnrc6c, Toe1, Tomm34, Tomm6, Top2b, Top3a, Topors, Tor1b, Tpd52l2, Tpr, Tprkb, Traf6, Trappc11, Trdmt1, Trex1, Trib3,
Tril, Trim23, Trim27, Trim28, Trim71, Trim9, Trio, Trmo, Trmt11, Trmt5, Trp53inp2, Tsacc, Tsc1, Tsc22d4, Tsg101, Tspan31, Tspan4, Tspoap1, Tsr1, Ttc1, Ttc32, Ttc33, Ttc8, Ttf1, Ttll12,
Ttll3, Ttll4, Ttll7, Ttpal, Tut4, Tvp23a, Txlna, Txn2, Txndc16, Txnrd2, Tyw1, Tyw3, Tyw5, Uba2, Uba6, Ubap2, Ubc, Ube2d-ps, Ube2d2a, Ube2n, Ube3b, Ube3d, Ubfd1, Ubl3, Ubtd2,
Ubxn8, Uchl3, Ufsp1, Uggt2, Unc119, Unc13b, Unc45a, Unk, Upf3b, Uqcc1, Uqcc2, Uqcrfs1, Uqcrq, Urgcp, Uros, Usp1, Usp10, Usp27x, Usp3, Usp31, Uty, Uvrag, Uxs1, Uxt, Vars1,
Vav2, Vcf2, Vcpip1, Vcpkmt, Vezt, Vhl, Vkorc1, Vma22, Vopp1, Vps13c, Vps25, Vps36, Vps51, Vps52, Vps54, Vrk3, Vstm2a, Vta1, Vti1a, Vti1b, Vwa3a, Wac, Wapl, Wbp2, Wdfy3,
Wdr12, Wdr17, Wdr41, Wdr44, Wdr70, Wdr82, Wdr83, Wdr91, Whamm, Wnk1, Wnt7b, Wscd1, Wscd2, Xbp1, Xk, Xpa, Xpo1, Xpot, Xrcc2, Rad51, Xrcc5, Xylt1, Yae1d1, Ybey, Ybx3, Yju2,
Ythdc1, Ythdc2, Ywhab, Ywhaq, Zbtb14, Zbtb17, Zbtb21, Zbtb3, Zbtb44, Zbtb7c, Zc3h10, Zc3h11a, Zc3h3, Zc3h8, Zc4h2, Zcchc17, Zcchc2, Zcchc3, Zdhhc1, Zdhhc15, Zdhhc20, Zdhhc21, Zdhhc7, Zfat, Zfhx3,
Zfp110, Zfp12, Zfp13, Zfp133-ps, Zfp142, Zfp184, Zfp229, Zfp248, Zfp251, Zfp26, Zfp280c, Zfp286, Zfp317, Zfp318, Zfp322a, Zfp329, Zfp334, Zfp335, Zfp346, Zfp354a, Zfp354c, Zfp389, Zfp408, Zfp410, Zfp414,
Zfp418, Zfp426, Zfp446, Zfp454, Zfp472, Zfp473, Zfp51, Zfp523, Zfp53, Zfp551, Zfp558, Zfp563, Zfp605, Zfp607a, Zfp607b, Zfp619, Zfp629, Zfp64, Zfp647, Zfp658, Zfp712, Zfp748, Zfp760, Zfp763, Zfp764,
Zfp764l1, Zfp770, Zfp773, Zfp784, Zfp786, Zfp787, Zfp809, Zfp82, Zfp850, Zfp866, Zfp867, Zfp868, Zfp870, Zfp873, Zfp879, Zfp882, Zfp9, Zfp935, Zfp939, Zfp940, Zfp945, Zfp952, Zfp953, Zfp958, Zfp959,
Zfp961, Zfp963, Zfp964, Zfp974, Zfp983, Zfr, Zfx, Zfyve1, Zfyve16, Zfyve19, Zic3, Zkscan17, Zkscan6, Zmym4, Zpbp2, Sp2, Zscan26, Zswim5, Zswim9, Zup1, Zwilch
